Organism: Rattus norvegicus
Source: Gene Ontology annotations
Aspect: biological process
Evidence codes: IBA biological aspect of ancestor; IDA direct assay; IEA electronic annotation; IEP expression pattern; IMP mutant phenotype; ISO sequence orthology; ISS sequence or structural similarity; NAS non-traceable author statement; TAS traceable author statement

Genes annotated directly (23):
- Adm2 (adrenomedullin 2): involved in, IMP PMID:14615490
- Agrp (agouti related neuropeptide): involved in, TAS PMID:12488332
- Cckar (cholecystokinin A receptor): involved in, IDA PMID:12414437
- Crhr1 (corticotropin releasing hormone receptor 1): involved in, IMP PMID:12559107
- Drd2 (dopamine receptor D2): acts upstream of or within, ISO | involved in, IEA
- Gal (galanin and GMAP prepropeptide): involved in, IDA PMID:9794487
- Glp1r (glucagon-like peptide 1 receptor): involved in, IMP PMID:10933308
- Gpr83 (G protein-coupled receptor 83): involved in, ISO
- Hcrt (hypocretin neuropeptide precursor): involved in, NAS PMID:12679367; IEA
- Hcrtr1 (hypocretin receptor 1): involved in, IMP PMID:11027239; IMP PMID:11298806; IEA
- Hcrtr2 (hypocretin receptor 2): involved in, IDA PMID:9491897; IEA
- Htr1b (5-hydroxytryptamine receptor 1B): involved in, IMP PMID:12373419
- Htr2c (5-hydroxytryptamine receptor 2C): involved in, IMP PMID:15705738; IEA; ISO
- Mc4r (melanocortin 4 receptor): acts upstream of or within, ISO | involved in, IDA PMID:14988515
- Mrap2 (melanocortin 2 receptor accessory protein 2): involved in, IEA; ISO
- Nkx2-1 (NK2 homeobox 1): involved in, IMP PMID:16970909
- Npw (neuropeptide W): involved in, IBA; IEA; ISO
- Pmch (pro-melanin-concentrating hormone): involved in, IDA PMID:12355323; ISS; ISO
- Prlh (prolactin releasing hormone): involved in, IMP PMID:15854142; IBA
- Prlhr (prolactin releasing hormone receptor): acts upstream of or within, ISO | involved in, IMP PMID:15854142; IBA; IEA
- Stra6 (signaling receptor and transporter of retinol STRA6): involved in, ISO
- Uck2 (uridine-cytidine kinase 2): involved in, IEP PMID:221781
- Ucn (urocortin): involved in, IMP PMID:10751559

Genes annotated directly: involved in, IBA (4):
Npb Npy Ppy Pyy

Genes annotated directly: acts upstream of or within, ISO (7):
Bdnf, Calca, Drd1, Gigyf2, Negr1, Npy1r, Ntrk2

Shown not to apply (1):
- Npy1r : acts upstream of or within, ISO

Further genes annotated to more specific terms (90):
Dmbx1 Oprd1 Tacr1 Fosl2 Aoc3 Fabp1 Mmp17 Agt Tmem63b Npy5r P2ry1 Stat3 Oprk1 Pnoc Cck Guca2b Bsx Pou4f1 Oxt Npsr1 Th Ace Hand2 Fos Agtr1b
Mif Oxtr Ahr App Grin1 Derl2 Nmu Bbip1 Adora2a C1qtnf4 Ubr3 Trh Adrb3 Tmem18 Iapp Cyp11b3 Dach1 Col6a1 Uchl1 Ar Aplp2 Tacr3 Asip Cd36l1 Ace2
Penk Cartpt Npy2r Gls Apln Helt Cntn2 Oprm1 Cntfr Gpr39 LOC134486712 En1 Pebp1 Tbr1 Oprl1 Agtr1a Gdf15 Bbs12 Grin2b Unc79 Slc24a4 Rmi1 Ghrl Uchl3 Lep
Cd36 Cpt1a Grm7 Ghsr Gfral Phf21a Pex13 Ube2q1 Hrh3 Nmur2 Usp46 Chrnb2 Lepr Atp8a2 Ren

GO term: feeding behavior
Behavior associated with the intake of food.
Identifier: GO:0007631
Synonyms: behavioral response to food; behavioural response to food; feeding behaviour
Parent terms: is a behavior
Child terms with annotated genes: conditioned taste aversion (8); suckling behavior (17); adult feeding behavior (12); eating behavior (50); drinking behavior (29)
